positive regulation of T-helper 2 cell cytokine production
Homo sapiens, miEAA, miRPathDB GO Biological process mature

microRNAs (2):
hsa-miR-223-3p, hsa-miR-146a-5p
